ATP6V1G2 (Homo sapiens): relations recorded in curated interaction databases

ATP6V1G2 interacts with ACOT6 (IntAct/BioGRID) [PMID 28514442, 33961781]; AGR2 (BioGRID) [PMID 30575818]; ATP6AP1 (BioGRID) [PMID 33961781]; ATP6V0A1 (BioGRID) [PMID 33961781]; ATP6V0A2 (BioGRID) [PMID 33961781]; ATP6V0C (BioGRID) [PMID 33961781]; ATP6V0D2 (BioGRID) [PMID 33961781]; ATP6V1A (BioGRID) [PMID 33961781]; ATP6V1B1 (IntAct/BioGRID) [PMID 26186194, 28514442, 33961781]; ATP6V1B2 (BioGRID) [PMID 33961781]; ATP6V1C1 (BioGRID) [PMID 33961781]; ATP6V1C2 (IntAct/BioGRID) [PMID 26186194, 28514442, 33961781]; ATP6V1D (BioGRID) [PMID 33961781]; ATP6V1E1 (BIND/IntAct/BioGRID/HPRD) [PMID 14667819, 33961781]; ATP6V1E2 (IntAct/BioGRID) [PMID 32296183, 33961781]; ATP6V1F (BioGRID) [PMID 33961781]; ATP6V1G1 (BioGRID) [PMID 33961781]; CGA (BioGRID) [PMID 33961781]; DMXL1 (BioGRID) [PMID 33961781]; DMXL2 (BioGRID) [PMID 33961781]; GABARAPL2 (IntAct) [PMID 20562859]; HSPA8 (BioGRID) [PMID 33961781]; IQCB1 (IntAct/BioGRID) [PMID 21565611]; KYAT3 (BioGRID) [PMID 33961781]; NISCH (BioGRID) [PMID 33961781].
ATP6V1G2 interacts with POLR2I (BioGRID) [PMID 33961781]; POTEF (BioGRID) [PMID 33961781]; PPP2CA (BioGRID) [PMID 33961781]; RBM25 (BioGRID) [PMID 33961781]; TCIRG1 (BioGRID) [PMID 33961781]; TRIM67 (BioGRID) [PMID 36215168]; UBA6 (BioGRID) [PMID 33961781]; USP20 (BioGRID) [PMID 32296183]; VDR (BioGRID) [PMID 33961781]; WDR7 (BioGRID) [PMID 33961781].